Organism: Sus scrofa
Source: Gene Ontology annotations
Aspect: cellular component
Evidence codes: IBA biological aspect of ancestor; IEA electronic annotation; ISS sequence or structural similarity

Genes annotated directly (6):
- AURKB (aurora kinase B): part of, IBA
- AURKA (aurora kinase A): part of, IBA
- BIRC5 (baculoviral IAP repeat containing 5): part of, ISS; IBA
- INCENP (inner centromere protein): part of, IBA; IEA
- A0A287AFW9: part of, IBA
- CDCA8 (cell division cycle associated 8): part of, IBA; IEA

GO term: chromosome passenger complex
A eukaryotically conserved protein complex that localizes to kinetochores in early mitosis, the spindle mid-zone in anaphase B and to the telophase midbody. It has been proposed that the passenger complex coordinates various events based on its location to different structures during the course of mitosis. Complex members include the BIR-domain-containing protein Survivin, Aurora kinase, INCENP and Borealin.
Identifier: GO:0032133
Synonyms: chromosomal passenger complex; CPC complex
Parent terms: is a microtubule associated complex
